GO term: rRNA 2'-O-methylation
Species: Saccharomyces cerevisiae S288C
Database: Gene Ontology annotations
Description: The addition of a methyl group to the 2'-oxygen atom of a nucleotide residue in an rRNA molecule during ribosome biogenesis.
Identifier: GO:0000451
Parent terms: is a rRNA methylation
Child terms with annotated genes: snoRNA guided rRNA 2'-O-methylation (5)
Aspect: biological process
Evidence codes: IEA electronic annotation; TAS traceable author statement

Genes annotated directly (2):
- NOP1 (rRNA methyltransferase NOP1): involved in, TAS
- SPB1 (27S pre-rRNA (guanosine2922-2'-O)-methyltransferase): involved in, IEA

Further genes annotated to more specific terms (4):
SNR40, SNU13, NOP58, NOP56
